Set: MP_FAILURE_OF_MORULA_COMPACTION
Species: Mus musculus
Database: MSigDB 2026.2.Mm, Mammalian Phenotype Ontology
Description: inability to initiate or maintain the first cell differentiation event in mammalian development, occurring at the late eight-cell stage in the mouse, whereby cells on the outer part of the morula become flattened and bound tightly together with the formation of desmosomes and gap junctions, becoming nearly indistinguishable
Exact source: MP:0012111

Members (12):
Aatf, Cdh1, Cdk8, Dcaf13, Ddx18, Ebna1bp2, Kif11, Npat, Pop5, Rbm19, Thoc3, Xab2
